Category: Signaling: CDK-like
Species: Caenorhabditis elegans
Database: WormCat

Genes (6):
- dyf-18 (Protein kinase domain-containing protein)
- C16A11.10 (Protein kinase domain-containing protein)
- Y73B3A.16 (pseudo)
- gakh-1 (Protein kinase domain-containing protein)
- madd-3 (Protein kinase domain-containing protein;putative dual specificity protein kinase madd-3)
- pct-1 (Cyclin-dependent kinase 17)
